Cell type: Pigment epithelial cell, Eye
Species: Homo sapiens
Database: CellMarker 2.0
Cell Ontology: CL:0002586
Papers: Amniotic fluid promotes the appearance of neural retinal progenitors and neurons in human RPE cell cultures. Molecular vision 2013 (PMID 24265548)
Tissue: Eye
Condition: normal

Marker genes (1):
- RPE65 (retinoid isomerohydrolase RPE65): experiment (PMID 24265548)
